# ZBED3 (zinc finger BED-type containing 3)

Organism: Homo sapiens
Source: ChEA3 tissue library, pancreas
Content: genes co-expressed with the factor in samples of this tissue

Co-expressed genes (300):
CHST9, BACE1, SYN1, STXBP1, ST8SIA3, VAMP2, CREB3L2, BCL9, PDE8B, CACNA2D2, PDX1, TMOD1, IKZF4, SCG3, PLAGL1, NEO1, RAB36, SLC25A53, CLIP3, PBX3, RALGPS1, TOX, DNALI1, PAX6, DACH1,
NRSN2, SMIM18, ACVR1B, PGR, IDS, APPL2, UCN3, COBL, MXRA7, RGS7, LINGO2, CDK5R2, PCDHB16, GAD2, PIAS1, TCEAL4, REEP5, NMNAT2, MEIS2, UBXN4, CAMK2N1, OLFM2, RTN1, RAB7A, GRIA3,
UBE2QL1, UBQLN2, GSK3B, GNAI1, ADA2, SEPTIN3, CD200, PLEKHM3, PCDHA5, CTNND2, TCEAL2, ZCCHC18, TBL1X, TSHZ1, ERICH5, RCAN2, HS6ST3, GPR135, ZNF280B, GNAO1, LRRC4, ANKH, FBXO25, BCOR, RAB3B,
SGCB, MANSC1, EPB41L3, SOX5, CNTN4, GNG4, CPNE4, WAC, MFSD6, TOX3, SRSF12, SNAP25, GLIS3, SLC7A8, TP53INP2, NRCAM, SYT7, PCDHB12, PCDHB18P, SERTM1, HTR1F, TDRP, GPR75, CACNA1D, ELAPOR1,
FAM222A, ID4, HCN4, TCEAL3, VEZF1, CD99, HHATL, PGRMC2, SOBP, ARMCX4, ZNF618, MAP2, FOXO1, ENAM, LAPTM4A, IQSEC3, WASL, PLCXD3, ISL1, VSTM2A, ARHGAP24, GNAS, TCAF1, PCLO, HAPLN4,
GSTA4, GPRASP3, DCP1B, GPX3, PCSK2, MAFB, FGF14, HIPK2, SCN3B, ENTPD3, SLC25A34, SIK3, GCH1, FAM167A, MIA2, TMEM37, NFASC, GLP1R, TMEM178B, SMAD9, USP30, SALL2, NAV1, STIM2, CTTNBP2,
PCDHB15, B3GALT2, ESRRG, SMG7, KIF5C, SORT1, SMAD1, ENPP2, ZMIZ1, TMEM196, PGAP4, KCNK16, SEZ6, RAB3C, FMN2, CYP4V2, GRIK5, ABLIM1, MAML3, SGCE, GABRB3, RP11-382A20.3, BEX2, ATF7, AFF1,
ETV1, RPRD2, SGPP2, LONRF2, VPS37A, ALPK3, MAPK10, CDH10, FGF12, PRAF2, YLPM1, APLP1, SYNJ1, FFAR1, PCDHGB7, OARD1, PITPNA, PCDHGA2, MRTFB, CNOT4, DTNA, MAP1B, SEC24B, CASR, ATOSA,
NAV2, NDST2, MYT1, CYP2C8, JAKMIP2, DOCK3, ZNF275, KIAA0319, STMN2, KCND1, GLT8D2, LDOC1, PCDHGB1, CTA-246H3.11, TCTA, PCDHA8, CIROZ, CNRIP1, CCNI, PCDHB10, GLRA1, ST18, APOBEC2, FAR2P2, EP300,
SLC23A2, TMSB15B, PDK3, RASGRF1, PCYOX1, KLHDC8A, KCNIP1, GGA2, MAGED1, CAMK2N2, CXXC5, GTF2IP1, RNF212, SPRED3, C1QL1, RAB6D, RBP1, PCDHB13, ATP9A, RGS9, MYEF2, PCDHGA7, ZNF204P, MAP6, PCDHA3,
ABCC8, PARM1, SLC6A4, ARNT2, NCOA6, UBE2D3, ELAVL4, OCLM, ATP6V0A1, SLC16A12, CASTOR3P, PCDHB4, SESN1, ZDHHC14, USP2, SHISA7, COBLL1, ZSWIM5, SETBP1, EFNB3, GRIA2, CEP126, CSRNP3, NCOA1, NEUROD1,
PLBD2, PRLR, LRRTM3, ODAD4, JAZF1, KIAA0232, PLPP6, PER3, CACNB2, RNF150, BEX1, PAK3, RUNX1T1, POM121C, SUPT20H, ELL2, NAT16, SYNGR4, DACH2, RTL5, GATAD2B, KCND3, TPM3P1, PPP1R1A, SLC16A9
